Organism: Candida albicans SC5314
Source: Candida Genome Database phenotype annotations

Genes whose perturbation gives this phenotype (25):
- PMT6 (dolichyl-phosphate-mannose-protein mannosyltransferase): null, heterozygous diploid, classical genetics PMID:10809683; null, homozygous diploid, classical genetics PMID:10809683
- RHB1 (putative GTPase): null, homozygous diploid, classical genetics PMID:19095072
- VPS11 (tethering complex subunit): null, homozygous diploid, classical genetics PMID:16215175; reduction of function, heterozygous diploid, classical genetics, sensitivity is intermediate between that of the homozygous null mutant and wild type PMID:16215175
- MOB2 (Mob2p): null, homozygous diploid, classical genetics PMID:18843050
- SEC20 (Sec20p): repressible, heterozygous diploid, classical genetics PMID:11114899
- OCH1 (Och1p): null, homozygous diploid, classical genetics PMID:16263704
- ABD1 (mRNA (guanine-N7)-methyltransferase): null, homozygous diploid, classical genetics PMID:12477801
- SAP9 (aspartyl protease): null, homozygous diploid, classical genetics PMID:16269404
- PMT4 (dolichyl-phosphate-mannose-protein mannosyltransferase): null, homozygous diploid, classical genetics PMID:15659169
- PMR1 (Ca(2+)/Mn(2+)-transporting P-type ATPase): null, homozygous diploid, classical genetics PMID:15843378
- VRG4 (GDP-mannose transporter): repressible, heterozygous diploid, classical genetics PMID:11741841
- ECM33 (Ecm33p): null, homozygous diploid, classical genetics PMID:15470113
- PMT1 (dolichyl-phosphate-mannose-protein mannosyltransferase): null, homozygous diploid, classical genetics PMID:9694829; null, homozygous diploid, classical genetics PMID:15659169; null, heterozygous diploid, classical genetics, sensitivity is intermediate between that of the homozygous null mutant and wild type PMID:9694829
- MNN9 (mannosyltransferase complex subunit): null, homozygous diploid, classical genetics PMID:10601199
- CWH41 (Cwh41p): null, homozygous diploid, classical genetics PMID:17933909
- SOG2 (Sog2p): null, homozygous diploid, classical genetics PMID:18843050
- GAL10 (bifunctional UDP-glucose 4-epimerase/aldose 1-epimerase): null, homozygous diploid, classical genetics PMID:17178245
- CBK1 (serine/threonine protein kinase): null, homozygous diploid, classical genetics PMID:18843050
- HYM1 (Hym1p): null, homozygous diploid, classical genetics PMID:18843050
- SAP10 (aspartyl protease SAP10): null, homozygous diploid, classical genetics PMID:16269404
- PMT2 (dolichyl-phosphate-mannose-protein mannosyltransferase): null, heterozygous diploid, classical genetics PMID:15659169
- MNS1 (mannosyl-oligosaccharide 1,2-alpha-mannosidase): null, homozygous diploid, classical genetics PMID:17933909
- ROT2 (glucan 1,3-alpha-glucosidase ROT2): null, homozygous diploid, classical genetics PMID:17933909
- KIC1 (putative serine/threonine protein kinase): null, homozygous diploid, classical genetics PMID:18843050
- CAS4 (Cas4p): null, homozygous diploid, classical genetics PMID:18843050

Phenotype: resistance to chemicals: decreased (Hygromycin B)
Parent terms: is a resistance to chemicals: decreased
